CBLIF (Homo sapiens): relations recorded in MSigDB transcription factor motif sets

CBLIF has its expression controlled by HNF1A; HNF4A; JUN; NF1; PITX2; STAT4; STAT5B; ZNF384.